Organism: Homo sapiens
Source: ChEA3 tissue library, hematopoietic
Content: genes co-expressed with the factor in samples of this tissue

Co-expressed genes (300):
DEFA11P, AC005040.3, EDA2R, ZNF570, ARID5B, ZNF271P, OR2AT1P, SLFN12L, OR1S1, RP11-368M16.6, ERG, RP11-274B21.12, ITK, FBXO44, RP11-1166P10.8, LCN15, IYD, CTB-60E11.12, TOMM20P2, RP11-140L24.3, RPS17P15, RP11-241I20.4, PGBD4, SRARP, RP11-515E23.1,
RPL29P25, TMOD2, TCF23, SCNN1G, PRKY, ITIH5, MYOG, RP11-529A4.16, USP9YP15, RP11-110F24.1, RP11-285M22.2, RP1-34L19.1, DEFB135, CYP4F8, RYR3, NPFFR1, KSR2, RMI1, ARIH2OS, SPP2, KCNB1, RP11-134C1.1, IFNWP18, RP11-98L5.5, THNSL1,
SSTR2, PDE6A, RAD9B, AC073143.1, MIR9-1HG, SLC7A14, RNF207, USP9YP36, ADAM20P2, OR7A15P, RP11-500G9.1, IFNA16, RP11-15D14.1, CTD-2367A17.1, RP11-326K13.2, C6orf132, OR5T2, DENND2C, ATP8B5P, TNRC18P3, SLC25A16, RP11-511B23.4, TNRC18P2, OR14J1, GRXCR1,
RP11-196G18.1, RP4-701O16.5, OR6C76, RP11-256G5.1, EI24P1, CEACAM20, RP11-160C18.5, SPATA31E2P, GPLD1, ZNF382, VTI1BP2, CEP43, ZNF483, ACYP2, DEFB134, ARPIN, DEMA1, AC110926.4, TFAP4, TLCD2, PTCHD3P1, PXYLP1, VN1R46P, KRT31, RP11-550A18.1,
VIPAS39, ANKRD33B, TRIM60P15, SH2D3A, GFRAL, PRR27, FITM2, RP11-93O14.1, CA5A, PRDM5, INGX, PDE4C, FAM231A, DACT3, POPDC1, HAMP, ROBO1, ATPAF1, TMEM212, DRAXIN, CHST6, PHAF1, RP11-686D22.6, PLPP2, DNAL1,
ATP6V0D2, PCDHA10, GTF2IP7, RPS6P23, SLC9A4, Z97634.3, ZBTB8B, AGXT, OR10R1P, A1BG, ODF2L, ZNF37BP, ARF4P4, SLC24A2, CTC-543D15.1, SULT2A1, DET1, CRTAM, RP11-229P13.2, TMEM61, AC018696.4, CH17-333M13.2, SPATA9, PLA2G4C, TRBV12-5,
RP11-286N22.8, NPHP1, VGLL2, SCN3B, SVOP, AL360294.1, ZFAND6P1, HAP1, ADAMTS4, TACC2, ADAM29, RIMS2, SERPINA10, P2RX5-TAX1BP3, KLC3, SYNPO2L, EEF2K, LRRC57, MOBP, SEPTIN12, STAP2, MOGAT3, RERG, AC007326.9, STPG1,
RP11-55J15.2, GPR83, LPAR3, RAET1L, SPOP, CTD-2311M21.2, RP11-483E23.2, SVIL2P, ZNF969P, TSLIG3C, KCNE4, COX6B2, CFAP221, TMT1AP1, CYP2B7P, ZNF713, UGT8, ZNF793, FRMPD1, RP11-114M1.3, AC006153.3, VSTM4, MYO15A, WASHC2EP, PPP5D1P,
GHR, DISP2, EYS, SLC35E3, AP4S1, KCNJ5, RSPH10B, ADGRF1, CTRC, BMPR1A, APBA3, ZNF843, CSTPP1, EML6, SIM2, LINC03042, SEMA4F, GALR1, TSPAN10, ADGRD1, RSPH10B2, TRMT9B, NUP58P1, SLC1A6, OR5AN2P,
KIF25, LMTK2, PRR19, ODAPH, GPR137C, SLC29A4, GYG2P1, FBLIM1, ZNF554, AC005086.3, ADAM32, PCDHB1, SLITRK2, MRLN, RBM43, TLN2, MGAT4C, GTF2IRD1, TIPE1, MTND4P30, R3HDML, TMEM68, EFCAB12, EIF3EP2, SLC35F4,
CACNA1A, FUT2, IZUMO2, PXMP4, MTRF1LP1, LASP1NB, RP11-243J16.8, ANKRD7, TYRO3, MTRF1, CFAP74, SLC19A4P, KCNH6, DENND2A, RPP14, MRPS17P1, ANKRD36BP2, FAM166AP2, PPP1R13L, CACNG6, GCNT2, PRSS27, GABRG3, IFITM4P, SRGAP3,
MPLKIP, GGT6, RP5-1063M23.3, RP11-244K5.6, SFTPB, CCDC122, RP11-1348G14.1, PKD1L2, RP11-702F3.2, PIGR, ZNF738, FBXO27, GTF2IRD2, RFTN2, APOBEC3F, NUTM2F, TMEM130, C5AR2, SLC52A1, RP1-274L7.4, ANKRD30B, SLC47A1, FBXO48, RP11-111M22.2, PTGIR

Transcription factor: ZNF891 (zinc finger protein 891)
